Gene set: MP:0002184 abnormal innervation
Species: Mus musculus
Database: Enrichr library MGI Mammalian Phenotype 2017
Set type: genes associated with a phenotype

Genes (47):
Mnx1, Hoxb13, Nr5a1, Egln3, Ret, En1, Gnaq, Nme1, Celsr3, Nptx1, Jam3, Nptxr, Chat, Tbr1, Ca8, Ntf3, Ptpn13, Nrp2, Ntrk2, Arhgap35, Robo2, Cdk5r1, Or8a1, Musk, Nmnat2,
Chn1, Epha4, Sorcs2, Dlg3, Efnb3, Tlx2, Dlg4, Kat6a, Agrn, Psap, Isl2, Boc, Nptx2, Sema3f, Prickle1, REN, Srrm4, Gbx2, Cacng2, Pink1, Scyl1, Esr1
